Organism: Homo sapiens
Source: GenCC gene-disease validity submissions

Genes (1):
- TMEM147 (transmembrane protein 147): strong (autosomal recessive, Labcorp Genetics (formerly Invitae)) PMID:28097321 PMID:28472652; strong (autosomal recessive, PanelApp Australia) PMID:36044892; strong (autosomal recessive, G2P) PMID:36044892; supportive (autosomal recessive, Orphanet) PMID:36044892

Disease: neurodevelopmental disorder with facial dysmorphism, absent language, and pseudo-pelger-huet anomaly
Identifier: MONDO:0859298
